melanocyte-stimulating hormone receptor activity (GO:0004980)
Homo sapiens, miEAA, GO Annotations indirect mature

microRNAs (1):
hsa-miR-877-5p
